Organism: Dictyostelium discoideum
Source: Gene Ontology annotations
Aspect: biological process
Evidence codes: IBA biological aspect of ancestor; IEA electronic annotation; ISS sequence or structural similarity

Genes annotated directly (2):
- smc4 (structural maintenance of chromosome protein): acts upstream of or within, ISS | involved in, IBA
- smc2 (structural maintenance of chromosome protein): acts upstream of or within, ISS | involved in, IBA; IEA

Genes annotated directly: involved in, IEA; IBA (6):
DDB_G0275129 DDB_G0278701 DDB_G0279329 DDB_G0281419 DDB_G0292066 DDB_G0293984

GO term: mitotic chromosome condensation
The cell cycle process in which chromatin structure is compacted prior to and during mitosis in eukaryotic cells.
Identifier: GO:0007076
Parent terms: is a chromosome condensation; is a mitotic cell cycle process; part of mitotic sister chromatid segregation
